Organism: Homo sapiens
Source: miEAA, Cellular miRNAome Highly expressed mature

microRNAs (12):
hsa-miR-92a-3p, hsa-let-7i-5p, hsa-let-7f-5p, hsa-miR-100-5p, hsa-miR-127-3p, hsa-miR-30a-5p, hsa-miR-22-3p, hsa-let-7a-5p, hsa-miR-21-5p, hsa-miR-99b-5p, hsa-miR-191-5p, hsa-miR-222-3p

microRNA set: Highly expressed in Eye ciliated epithelial cell
